# TG(22:5(7Z,10Z,13Z,16Z,19Z)/18:3(9Z,12Z,15Z)/22:5(7Z,10Z,13Z,16Z,19Z))[iso3]

Organism: Homo sapiens
Source: Harmonizome dataset HMDB Metabolites of Enzymes
Set type: metabolite
Association: protein-metabolite associations by manual literature curation
Measurement: association by literature curation

Genes (26):
- DGAT1 (diacylglycerol O-acyltransferase 1)
- PLIN4 (perilipin 4)
- GPAT3 (glycerol-3-phosphate acyltransferase 3)
- PNPLA4 (patatin like domain 4, phospholipase and triacylglycerol lipase)
- PNLIPRP2 (pancreatic lipase related protein 2 (gene/pseudogene))
- PNLIP (pancreatic lipase)
- LIPG (lipase G, endothelial type)
- MOGAT3 (monoacylglycerol O-acyltransferase 3)
- PNLIPRP3 (pancreatic lipase related protein 3)
- MTTP (microsomal triglyceride transfer protein)
- CEL (carboxyl ester lipase)
- MOGAT2 (monoacylglycerol O-acyltransferase 2)
- APOC2 (apolipoprotein C2)
- LPL (lipoprotein lipase)
- P4HB (prolyl 4-hydroxylase subunit beta)
- CES1 (carboxylesterase 1)
- PNPLA3 (patatin like domain 3, 1-acylglycerol-3-phosphate O-acyltransferase)
- LIPF (lipase F, gastric type)
- LIPE (lipase E, hormone sensitive type)
- PLB1 (phospholipase B1)
- MOGAT1 (monoacylglycerol O-acyltransferase 1)
- PNLIPRP1 (pancreatic lipase related protein 1)
- DGAT2 (diacylglycerol O-acyltransferase 2)
- LIPC (lipase C, hepatic type)
- PNPLA2 (patatin like domain 2, triacylglycerol lipase)
- MGLL (monoglyceride lipase)

Link: http://www.hmdb.ca/metabolites/HMDB10548
